# Hip joint varus deformity - observation

Organism: Homo sapiens
Source: DisGeNET, all sources
Class: Finding

Score 0.1 to 0.3 (49):
- ATP7A (ATPase copper transporting alpha)
- NKX3-2 (NK3 homeobox 2)
- CFAP410 (cilia and flagella associated protein 410)
- RUNX2 (RUNX family transcription factor 2)
- COL1A1 (collagen type I alpha 1 chain)
- COL1A2 (collagen type I alpha 2 chain)
- COL2A1 (collagen type II alpha 1 chain)
- COL10A1 (collagen type X alpha 1 chain)
- DMP1 (dentin matrix acidic phosphoprotein 1)
- DVL1 (dishevelled segment polarity protein 1)
- DVL3 (dishevelled segment polarity protein 3)
- EXT1 (exostosin glycosyltransferase 1)
- EXT2 (exostosin glycosyltransferase 2)
- FLNB (filamin B)
- FN1 (fibronectin 1)
- FZD2 (frizzled class receptor 2)
- HSPG2 (heparan sulfate proteoglycan 2)
- IHH (Indian hedgehog signaling molecule)
- MATN3 (matrilin 3)
- MMP13 (matrix metallopeptidase 13)
- TONSL (tonsoku like, DNA repair protein)
- PCNT (pericentrin)
- PCYT1A (phosphate cytidylyltransferase 1A, choline)
- ENPP1 (ectonucleotide pyrophosphatase/phosphodiesterase 1)
- SERPINF1 (serpin family F member 1)
- PEX5 (peroxisomal biogenesis factor 5)
- TRAPPC2 (trafficking protein particle complex subunit 2)
- SRP54 (signal recognition particle 54)
- WNT5A (Wnt family member 5A)
- CCN6 (cellular communication network factor 6)
- TBX4 (T-box transcription factor 4)
- ADAMTS2 (ADAM metallopeptidase with thrombospondin type 1 motif 2)
- PRG4 (proteoglycan 4)
- TCIRG1 (T cell immune regulator 1, ATPase H+ transporting V0 subunit a3)
- CRTAP (cartilage associated protein)
- POP1 (POP1 ribonuclease P/MRP subunit)
- ATP6V0A2 (ATPase H+ transporting V0 subunit a2)
- ORC6 (origin recognition complex subunit 6)
- SBDS (SBDS ribosome maturation factor)
- UFSP2 (UFM1 specific peptidase 2)
- TRPV4 (transient receptor potential cation channel subfamily V member 4)
- FKBP10 (FKBP prolyl isomerase 10)
- XYLT1 (xylosyltransferase 1)
- DDRGK1 (DDRGK domain containing 1)
- DYNC2H1 (dynein cytoplasmic 2 heavy chain 1)
- SLC2A10 (solute carrier family 2 member 10)
- CANT1 (calcium activated nucleotidase 1)
- DNAJC21 (DnaJ heat shock protein family (Hsp40) member C21)
- RNU4ATAC (RNA, U4atac small nuclear)

UMLS: C0239138
